Organism: Mus musculus
Source: SMPDB, Enrichment Map gene sets
Note: members projected from human orthologs

Genes (27):
Atp1a1, Atp1a2, Atp1a3, Atp1b1, Atp1b2, Atp1b3, Clcnkb, Nr3c2, Scnn1a, Scnn1b, Scnn1g, Slc12a1, Slc12a3, Slc12a6, Slc14a2, Slc1a1, Slc22a2, Slc22a6, Slc38a4, Slc3a1, Slc3a2, Slc6a20a, Slc7a5, Slc7a6, Slc7a7,
Slc7a8, Slc7a9

Pathway: Blue Diaper Syndrome
Identifier: SMP0000583
